cornified envelope assembly
Rattus norvegicus, Gene Ontology annotations

The aggregation, arrangement and bonding together of a set of components to form a cornified envelope.

Identifier: GO:1903575
Synonyms: cornified envelope formation
Parent terms: is a plasma membrane organization; is a membrane assembly
Aspect: biological process
Evidence codes: IEA electronic annotation; ISO sequence orthology; ISS sequence or structural similarity

Genes annotated directly (8):
- Dmkn (dermokine): acts upstream of or within, ISO | involved in, IEA
- Stx4 (syntaxin 4): involved in, ISO
- Mafb (MAF bZIP transcription factor B): involved in, IEA; ISO
- Stx2 (syntaxin 2): involved in, ISO
- Casp14 (caspase 14): acts upstream of or within, ISO
- Hdac3 (histone deacetylase 3): involved in, ISO
- Ugcg (UDP-glucose ceramide glucosyltransferase): involved in, ISS; IEA; ISO
- Psap (prosaposin): acts upstream of or within, ISO
